Pathway: ganglio-series glycosphingolipids biosynthesis
Species: Homo sapiens
Database: Biocyc, Enrichment Map gene sets
Identifier: PWY-7836

Genes (9):
B3GALT4, B4GALNT1, B4GALT6, ST3GAL2, ST3GAL3, ST3GAL5, ST6GAL1, ST8SIA1, UGCG
